GO term: alpha-sialidase activity
Species: Homo sapiens
Database: Gene Ontology annotations
Description: Catalysis of the hydrolysis of alpha-glycosidic linkages in oligo- or poly(sialic) acids.
Identifier: GO:0016997
Parent terms: is a hydrolase activity, hydrolyzing O-glycosyl compounds
Child terms with annotated genes: exo-alpha-sialidase activity (4)
Aspect: molecular function
Evidence codes: IDA direct assay

Genes annotated directly (1):
- NEU3 (neuraminidase 3): enables, IDA PMID:12730204

Further genes annotated to more specific terms (3):
NEU1 NEU4 NEU2
